# BL8125 (EPHA2)

Organism: Homo sapiens
Source: Harmonizome dataset NURSA Protein Complexes
Set type: protein complex
Association: protein-protein complex associations by identification of protein in complex recovered using IP-MS
Measurement: protein complex by immuno-precipitation followed by mass spectrometry

Genes (31):
TUBB2A, GABBR2, RPL10A, TUBB6, TUBA3E, ATP2B1, CCDC80, HSP90AB1, CYRIA, DARS1, TRIM21, MYH8, NPM1, GPSM1, TOP2A, DNAH5, LMNA, TUBB7P, TUBA1C, DCD, RUVBL2, B3GLCT, LYZ, TUBB4B, TUBB,
XRCC6, VIM, RER1, HECTD3, ABCA13, EIF3C
